GO term: protein tyrosine kinase binding
Species: Dictyostelium discoideum
Database: Gene Ontology annotations
Description: Binding to protein tyrosine kinase.
Identifier: GO:1990782
Synonyms: tyrosine kinase binding
Parent terms: is a protein kinase binding
Aspect: molecular function
Evidence codes: IPI physical interaction

Genes annotated directly (1):
- dstC (signal transducer and activator of transcription family protein): enables, IPI with splB PMID:22699506
